Organism: Homo sapiens
Source: Gene Ontology annotations
Aspect: biological process
Evidence codes: IDA direct assay; IMP mutant phenotype; TAS traceable author statement

Genes annotated directly (2):
- PLA2G2F (phospholipase A2 group IIF): involved in, IDA PMID:11112443
- SERAC1 (serine active site containing 1): involved in, IMP PMID:22683713

Genes annotated directly: involved in, TAS (7):
- CRLS1 (cardiolipin synthase 1)
- LPCAT1 (lysophosphatidylcholine acyltransferase 1)
- LPCAT4 (lysophosphatidylcholine acyltransferase 4)
- LPGAT1 (lysophosphatidylglycerol acyltransferase 1)
- PLA2G4B (phospholipase A2 group IVB)
- PLA2G4D (phospholipase A2 group IVD)
- PLA2G4F (phospholipase A2 group IVF)

GO term: phosphatidylglycerol acyl-chain remodeling
Remodeling the acyl chains of phosphatidylglycerol, through sequential deacylation and re-acylation reactions, to generate phosphatidylglycerol containing different types of fatty acid acyl chains.
Identifier: GO:0036148
Synonyms: phosphatidylglycerol acyl-chain remodelling
Parent terms: is a phosphatidylglycerol metabolic process
